Organism: Homo sapiens
Source: Gene Ontology annotations
Aspect: cellular component
Evidence codes: TAS traceable author statement

Genes annotated directly (3):
- VTN (vitronectin): part of, TAS PMID:19267251
- ITGA5 (integrin subunit alpha 5): part of, TAS PMID:19267251
- ITGB3 (integrin subunit beta 3): part of, TAS PMID:19267251

GO term: alphav-beta3 integrin-vitronectin complex
A protein complex that consists of an alphav-beta3 integrin complex bound to vitronectin.
Identifier: GO:0071062
Parent terms: is a plasma membrane protein complex
